microRNA set: myosin II binding (GO:0045159)
Species: Mus musculus
Database: miEAA, GO Annotations indirect mature

microRNAs (38):
- mmu-miR-1933-3p
- mmu-miR-3069-5p
- mmu-miR-329-3p
- mmu-miR-494-3p
- mmu-miR-804
- mmu-miR-466j
- mmu-miR-466n-5p
- mmu-miR-1195
- mmu-miR-15a-5p
- mmu-miR-363-5p
- mmu-miR-194-5p
- mmu-miR-466i-5p
- mmu-miR-466h-5p
- mmu-miR-466d-5p
- mmu-miR-466l-5p
- mmu-miR-5134-5p
- mmu-miR-377-3p
- mmu-miR-3089-5p
- mmu-miR-10b-5p
- mmu-miR-298-5p
- mmu-miR-17-5p
- mmu-miR-301b-3p
- mmu-miR-466q
- mmu-miR-669m-5p
- mmu-miR-362-3p
- mmu-miR-3074-2-3p
- mmu-miR-5135
- mmu-miR-129-5p
- mmu-miR-466k
- mmu-miR-3065-5p
- mmu-miR-3095-3p
- mmu-miR-9-5p
- mmu-miR-881-3p
- mmu-miR-709
- mmu-miR-10a-5p
- mmu-miR-3963
- mmu-miR-1927
- mmu-miR-466m-5p
